Set: PMC6547541-13059 2019 1713 MOESM2 ESM.xlsx-Betw UP-Unnamed 38
Species: Homo sapiens
Database: Enrichr library Rummagene signatures
Study: PMC6547541
Set type: gene sets mined from supplementary tables of open-access papers
Resource: https://rummagene.com/

Labelled up (18):
- POU2F3 (POU class 2 homeobox 3)
- SNAI2 (snail family transcriptional repressor 2)
- RPS14 (ribosomal protein S14)
- SYT11 (synaptotagmin 11)
- TNFSF13 (TNF superfamily member 13)
- ZNF385A (zinc finger protein 385A)
- SF3B4 (splicing factor 3b subunit 4)
- RPS6KA5 (ribosomal protein S6 kinase A5)
- RORB (RAR related orphan receptor B)
- PSME1 (proteasome activator subunit 1)
- HSF4 (heat shock transcription factor 4)
- NKX2-2 (NK2 homeobox 2)
- SERPINE2 (serpin family E member 2)
- TRIM6 (tripartite motif containing 6)
- VEGFB (vascular endothelial growth factor B)
- PSMB5 (proteasome 20S subunit beta 5)
- RUNX1T1 (RUNX1 partner transcriptional co-repressor 1)
- YBX1 (Y-box binding protein 1)
